Organism: Homo sapiens
Source: Harmonizome dataset GWAS Catalog SNP-Phenotype Associations
Set type: phenotype
Association: gene-phenotype associations by manual GWAS curation
Measurement: genetic association by data aggregation from genome-wide association and other genetic association studies

Genes (11):
- CCND1 (cyclin D1)
- LCOR (ligand dependent nuclear receptor corepressor)
- CDH12 (cadherin 12)
- DTNB (dystrobrevin beta)
- POLQ (DNA polymerase theta)
- ANKRD11 (ankyrin repeat domain 11)
- CDH13 (cadherin 13)
- ILF2 (interleukin enhancer binding factor 2)
- AKAP7 (A-kinase anchoring protein 7)
- HERC2 (HECT and RLD domain containing E3 ubiquitin protein ligase 2)
- LOC101928478

Gene set: Multiple myeloma (IgH translocation)
Link: https://www.ebi.ac.uk/gwas/search?query=Multiple myeloma (IgH translocation)
